Organism: Homo sapiens
Source: Gene Ontology annotations
Aspect: biological process
Evidence codes: ISS sequence or structural similarity

Genes annotated directly (1):
- SCN1B (sodium voltage-gated channel beta subunit 1): involved in, ISS

Further genes annotated to more specific terms (1):
SLIT2

GO term: corticospinal neuron axon guidance
The process in which the migration of an axon growth cone of a neuron that is part of the corticospinal tract is directed from the cerebral cortex layer V to the spinal cord dorsal funiculus in response to a combination of attractive and repulsive cues.
Identifier: GO:0021966
Synonyms: corticospinal neuron axon pathfinding
Parent terms: is a axon guidance; part of corticospinal tract morphogenesis
Child terms with annotated genes: corticospinal neuron axon guidance through spinal cord (1)
